Organism: Homo sapiens
Source: Harmonizome dataset COSMIC Cell Line Gene CNV Profiles
Set type: cell line
Association: gene-cell line associations by copy number variation of gene across cell lines
Measurement: copy number variation by microarray

Low copy number (15):
MIR4733, SORCS2, EVI2A, OMG, EVI2B, NF1, MIR218-1, SLIT2-IT1, SLIT2, PACRGL, CHIA, CHIAP2, RAB11FIP4, KCNIP4, EEF1DP3

Gene list: NO-11
